Organism: Mus musculus
Source: MSigDB 2026.2.Mm, Mammalian Phenotype Ontology

Members (8):
- Aldh1a3 (aldehyde dehydrogenase family 1, subfamily A3)
- Apaf1 (apoptotic peptidase activating factor 1)
- Ccn2 (cellular communication network factor 2)
- Gsc (goosecoid homeobox)
- Hspg2 (perlecan (heparan sulfate proteoglycan 2))
- Hyal2 (hyaluronoglucosaminidase 2)
- Nipbl (NIPBL cohesin loading factor)
- Zeb1 (zinc finger E-box binding homeobox 1)

Gene set: MP_ABNORMAL_ETHMOID_BONE_MORPHOLOGY
any structural anomaly of the single midline facial bone that separates the nasal cavity from the brain, located at the roof of the nose between the two orbits; it is cubical in shape, relatively lightweight because of its spongy construction, and contributes to the anterior cranial fossa
Exact source: MP:0000100
